H3K4me2 HepG2 hg19
Homo sapiens, Enrichr library ENCODE Histone Modifications 2015

Set type: genes marked by a histone modification in a cell type, from ChIP-seq
Resource: http://genome.ucsc.edu/ENCODE/downloads.html

Genes (2000):
FRMD1 RAD21L1 STMND1 LHFPL6 SYT9 ZNF790 DLGAP1 KIAA0513 TTLL1 HYDIN AVEN MIRLET7I NKX1-2 LOC100288974 YIPF3 UPF3B CNN1 PCDHGC4 ACO2 ATG2A MRC2 PSMD6 DMAC2L CHFR SEC61A2
CCDC181 BAG4 SYT7 FAU ITGA10 SPAST OGDH DEFB1 TMEM100 RPS5 CRPPA MROH7 CTBP1-DT SETD4 ROBO2 MCOLN3 ZSCAN10 TMEM250 IL4R ORC1 DTL PCDH10 ACOXL MTFR2 TMC7
QRSL1 RASSF8 MFAP1 CEP104 PODNL1 ICAM2 NXPH4 TAFA4 ABCD2 ADAMTS17 PGBD2 DNM1 PPWD1 ST3GAL5 LTBP1 BCO2 MRPL11 ZBTB20 INSR VSIR ERCC1 BLM TMEM192 VPS26B NUDT1
AGXT2 LOC100505478 GAPDH CYP2R1 HACD1 CNR2 ACTA2 PCDHB8 CPED1 CHST6 OSCP1 HCCAT5 BHMT2 ARMC9 PAICS SLC71A1 ADPRH LRRC34 ZNF24 KLRG2 YIF1A FGF5 NID1 NMI TIMP1
ZBTB8B MN1 SCN5A NIPAL4 FAM86DP KLHL18 CREBRF SAMD12 KCTD5 SKA1 MAFA TOMM20L SLC26A11 TMEM151B EPHB1 CCDC138 LOC157273 AMACR KCTD12 ALPK1 CAMKK1 GMPPB IL10RA PCDH17 SLC4A3
MYBBP1A RNU4ATAC LOC170425 ARHGEF37 AHI1 KCNK13 EEF1AKMT2 PSMC3 DNAI4 ANKRD55 HELQ RNF138P1 CASP8AP2 KLHDC3 LOC284023 SLC30A2 LGALS2 TBC1D2 LOC387723 PNO1 MDGA1 ODF2L GABARAPL2 OSTM1 ICAM1
TOPBP1 TMEM183BP VASH2 DIRAS1 SPINK2 NOP10 THOC1 CCDC85A LGALSL SCAMP2 ANKIB1 GAS2L1 SEMA6C MRPS17 CEBPB MROH8 PSMD13 ACP2 SREK1IP1 ALDH8A1 UCKL1-AS1 ZSCAN30 CHD5 SDHAP1 CIB2
CENATAC IGF2BP2-AS1 ESRP1 KIRREL2 DERL2 ACOT11 MIR1224 POP4 SLC2A8 PWWP3B HDAC6 ZNF672 UFD1 FAM169BP LOC253039 RGS7BP EML5 ZNF18 PRKCH PRSS23 LOC283143 PRR16 TNS4 NUDT7 CHN2
LOC284408 TBCE LOC100131347 XAB2 AK7 KCNJ2-AS1 SNCB MPPED2 HLA-H OGFOD3 SNRNP25 TMEM87B ZBBX KLHL35 MEF2B RFNG SLC41A1 CMPK2 RTP4 CASS4 LAMB1 FBXL19-AS1 FAM124B LGI2 GADD45G
LRRC4C POMC STK36 CCDC28A N4BP3 GDF7 ZNF365 CCDC174 VPS28 SRSF11 RPS6KB1 ARB2BP XG DNAAF4-CCPG1 S100A14 ASB3 GCM1 SUGP2 NPAT LOC100506394 CIMAP1C IFT70A TPPP CFAP44 LIPT2
ZBTB45 ZNF337 BOLA3-DT BCRP2 ZNF510 CCDC198 RAB36 CCDC81 C5AR1 KBTBD4 NRBP2 RAPGEF3 ZNF582 SYNPO2 SLC35G2 SLC3A1 LGALS8-AS1 PITPNA SPMIP4 PGM5 ADCY6 FAM76A C12orf56 STAT6 GADL1
GPR27 GLYAT RNASEH2A MIR3944 LRRTM3 CBX7 UQCRC2 PCED1A PRPF38A SLC25A12 IL1RAPL2 CYP7A1 DIXDC1 NUDT16L1 ACP6 TAMALIN CIMIP2C SPRYD3 DENND1C HDAC1 ASB13 CYP4F11 LOC283194 ERGIC1 LRRC15
IYD H2AC20 NICN1 SMIM43 UQCC3 LOC100131257 IL12RB1 FAXC IFIT2 CFD PIAS3 PTPA LRRC8C FTCD CDIPT PLA2R1 GRIN2C FBF1 C18orf54 PTPRH PARP9 PARP16 PLCG2 HRG MTMR8
MRPL9 MTA3 RUBCNL HARS2 FBXO45 CEP68 SGO1 FLYWCH2 HS3ST3A1 LDLRAD4 SNX17 PLCL1 CXXC4 ARHGEF19 ADAMTS3 TYW1 RPA1 UBR4 SPIN2B C17orf75 GLB1L2 TOMM22 BOLA1 MAPKAPK5 LRRK2
TMEM17 STEAP1 TOP1MT TMC5 SIX5 ATP8A2 ZNF620 MMP20 SLC71A2 C4orf36 PGCKA1 ELAPOR1 EVPLL TROAP DPYSL2 NID2 VPS16 RAI2 ARMC3 CPLANE1 MYO5A COA4 LOC285547 FGF14-IT1 LOC100129387
NOP14-AS1 BEAN1 LOC100505702 FZD9 USE1 HAR1B GPX7 ZBED3 ZNF546 CES4A ANKRD24 PSMG3-AS1 SP2 ERI3 C4BPA LRRC61 CHCHD7 USP44 LGALS17A NAA60 TFG C21orf91 PRRG4 PTPN3 GINS2
BDKRB2 SNORD50B CFAP119 RDH13 SPINK4 SIRT2 PAX9 ARHGAP6 ANXA13 ZNF221 ARHGEF10L LINC01565 MYCBP2 SYN1 MRPL49 FMC1 MKNK1 CLVS2 TRMO MYRF RPL36AL ZFAT EMID1 MIR1184-2 SLC34A2
TMEM120B KRIT1 ATXN7L2 INAFM1 CA4 NPHP1 PYCR3 LOC100505681 PLIN5 DNAH7 ERMAP LOC440335 RIPOR2 MMP23B GSTT4 PTPRD SAMD9 RNF123 ATG2B MCMDC2 WDR91 ARMC6 RFX6 LOC100127983 ZNF559-ZNF177
DAB1 DAPK2 TMEM117 BBS5 RASSF6 LOC100288069 HSPA2 ZNF528 CAPN15 ABCF2 CSTA DISP2 SMARCD1 CDCA5 BATF3 BORA DNAH6 KIF9 LBP ADGB CD82 SPOCK3 C11orf91 H2BC18 PCP4L1
MIR2117 TRMT6 KCTD13 LOC100505933 ATP13A2 DRC2 DIMT1 DYNLT2B RIN3 PLD2 SLC52A1 BEX2 PCBP1-AS1 LOC100271722 CDHR5 SLC38A12 C10orf67 APOL6 TNFRSF11B NAXE INPP5J AP1S2 TMEM86A PAK6-AS1 CATSPERZ
CFAP263 GYG2P1 KCNJ8 TAF9B MPC2 HSPB2-C11orf52 ZNF276 CYP2S1 ABCB8 PLCD1 ZDHHC13 NKX2-1 DRC12 PLP2 TAF2 EXOC3 MED29 NXPH1 NICOL1 ZNF286A ZNF396 SLC5A5 KLHDC7A NRP2 EIF2AK2
DSC3 HMSD FAF1 SLC12A9 ERMARD FUCA1 EPC2 GEM BTF3L4 PLEKHB2 LOC100287944 SPEF1 TMCO1 KRT10-AS1 MYZAP FBXL6 ACVR1 SLC35E1 GTF2F1 DEMA1 MITF ZNF136 TMEM128 ZNF774 BTN2A3P
CASTOR1 ANXA2P2 TMEM208 LINC00954 MIR145 LGI3 C8orf48 ILDR1 SOX7 KCNH1 CELSR3 WDR3 ANO9 CPNE8 PABPC3 RAB40C RNF180 THOC5 ZNF623 UBTD2 LINC00548 IQCH HAUS2 SLC9A6 SEMA3A
DUSP10 INSYN2B ZFAND4 FANCM NAT9 LOC283856 HSPBP1 KCNG1 RASA2 SCML4 LOC284751 PDCD6 NRG4 LOC286190 GALNT10 SGIP1 CNPY1 DDX19A MAGED1 UBE2W KATNB1 TNK1 TMEM171 DDX11L2 SRP72
SLC66A3 HAUS7 SLC25A27 COL6A4P1 PLCL2 METTL15 PLA2G4C TBX2 ARMC2 AFG3L1P IL17D EOGT PRKAG3 IGSF3 CENPH CPN2 HLA-L OXSM ALG8 TTLL7 FOXB1 LIMCH1 MRPS27 LOC645434 ZNF783
PLPPR1 ALDH3A1 TMEM184B THOC3 EMC6 SALL1 H2AC11 SAYSD1 GPR162 ACAD8 UBE2I RAD51AP1 RAB4B-EGLN2 INTS8 GCOM1 NEO1 NXPH2 PCDHB11 LENG9 MCM8 ACOT4 TCF7L1 LOC100130987 CDK11B ETFDH
LOC728084 INPP5A DDX5 SUPT6H SRL SRD5A3 KDF1 TYK2 TMEM54 PCDHGA4 ERCC4 C1R ZNF890P BLVRB FUT5 RNF20 WSCD1 RSPH4A APOBEC3H NHSL2 EFNB1 TYW5 TGFB1I1 ARSK GLRX
POLR2J4 PLD5 KCNJ2 CDC37L1 DAGLB LOC644145 RNLS COPE ZNF845 LOC151484 CALHM2 MYO10 SBDSP1 LOC728819 SHC2 PHOSPHO2 C4orf46 GON7 SMIM8 SIRAL1 FMN1 JAG2 PROZ NSUN7 RAB6B
SMDT1 SMO SLC25A21 AGR2 ATM CDC42 OLFML3 MOGAT3 TTLL10 FAM78A NDUFS3 PDCL3 JMJD4 BOLA3 NEK9 N4BP2 GOLGA2 S1PR3 PDCD6IP STRN LRRC23 DTX3L TMCO4 ACOT12 COL21A1
DNAJB5 LYVE1 IDH2 UBASH3A MBL2 PCDHGC3 KCNH2 SOS2 ERICH3 KCTD9 ANGPTL8 ARHGAP19-SLIT1 SETD7 MEFV TIPIN STK32A MTF1 CCDC74B OLFML2A KIF18A FKBP4 DPY19L2P2 LOC100128531 ARIH2 PTPN13
ZNF696 KIAA1328 LOC100506688 CYP4V2 SON NDUFA11 WDR5B ZNF629 OSBPL6 DOCK3 PIGB PLBD2 PHOSPHO2-KLHL23 HIRIP3 RBP2 ZYG11A ACSS2 LIMA1 AAGAB METTL14 ASB16 FKBP8 RNF14 ATP6V1C2 MFSD6
JAGN1 PABPC1 GAA NMU ZNF142 COPG1 PRSS27 NCKAP5 KCNS2 ROR1 ZNF300 PARVA MIR132 PARD3B ABI3BP MGAT2 LOC100128126 PPP2R5B AP4B1 INTS5 GLRA2 RSAD2 KIAA0319 GUSB PROCR
ZBTB33 DXO ZNF324B SEMA4F SLC22A17 TUBD1 NFATC2 MGC14436 ZNF414 ANKZF1 CRISPLD2 SHCBP1 DOK1 ARHGAP22 TCEANC ANO7 POPDC3 CEACAM20 VAMP4 UCHL5 IL5RA PRXL2C EIF3J TCOF1 KIFAP3
STAG3L4 MIR1184-3 SUSD4 LYPLA2 ZNF322 LOC284837 TNFRSF14 PKHD1 CPNE2 PHF11 LEPR INA STX2 BEND6 TTPAL LINC02870 MIR1184-1 UBE2E2 OSBPL1A CENPM ANKS3 BIN1 RPP25L LOC285501 CIPC
DGCR6L ELOC DPH1 SH3TC2 MFSD1 SLC18B1 GUSBP5 ZNF804B ZNF420 DENND6B AP5Z1 IL2RG IFT52 WDR72 MMP19 GPRASP3 GARIN2 DIP2A EPSTI1 ZNF883 LOC100272217 LOC100499489 SAFB2 TMEM255B TMEM232
STUB1 ATRIP HAO1 RP9 DNAAF3 TUFM NIT2 MATN2 GABBR2 INPP5F HAUS5 AMMECR1L CRLF3 CYP24A1 TPPP3 C1orf21 SLC18A2 DELE1 DNASE2 GBX1 USP46 TWIST2 COL7A1 PRDX5 RASSF3
CTBP2 SP140 FPGT-TNNI3K ZDHHC1 ZNF547 ALKAL1 LDLRAD3 SBK1 DCHS2 P2RX6 EID1 POU4F1 THAP7 PLCXD3 LOC100506585 HEATR5B PEAK3 VWCE ARHGEF40 SLC35D4 HSPB2 SEMA5B MYRIP TUBA1B BCAS2
LOC647323 RORB RASA3 GTF2H3 CFAP73 RPS28 SHF RTN1 PALM2AKAP2 LOC100287177 KCNA7 LRATD1 MGAT5B ANKS1A PRR29 SDSL OSBPL3 HERC3 ABLIM2 TMTC2 GPC2 ASXL3 KLHDC9 MIR4787 GAL3ST1
HSD17B10 LOC100134868 ITGA5 EBF4 F13B SYNC SAP30 RHCG FTSJ3 SLX4 SPATA4 GPR155 CABP7 OAS2 SLC40A1 EHD3 MYCBP TLL1 LOC150197 SBK2 SNORA50C SLC6A6 ITGB3BP EFCAB7 HSCB
SLC25A11 TMEM190 ANKRD18DP TFF2 SLC39A8 GDAP2 TIMM10 LYRM2 GLI3 MTOR ANKRD29 BSN-DT PAX2 PRR19 PLK4 C4orf51 ZNF788P CABIN1 PAX1 CD109 ANGPTL3 ZBED6 TOMM5 MRPL21 LOC284385
SOX2 ERBB2 SPAG5 ANKRA2 FITM1 TUBA8 CLTCL1 RAP2A ST6GALNAC3 TMPRSS5 FCSK PRKACB ENPEP TATDN3 LINC01530 CHRND RWDD4 MRPL47 EDEM2 MACROD1 ELOB FAHD2A CCDC63 SHC4 AMIGO1
LINC00310 FAM78B ZRSR2 PCDHB4 SEPTIN5 LHFPL4 ADRB1 DAND5 CA2 SSH1 IL12A COL23A1 LOC100128977 NCK1 POLR1C AGO2 IBA57 PEX26 B9D2 ZNF573 PDE8B DPY19L2P4 AGAP2 CD24 CABYR
HAPLN3 HBP1 EIF4E1B ISY1 PITRM1 ZNF93 NDUFS5 FLJ36777 SKA2 STRIP2 ELF5 CD274 LINC00471 RGS7 MOXD1 EEF1A2 RNASEH1 LHX6 ADCY2 LOC728554 ZNF10 SDF2 PSCA SERINC3 CFAP126
GDNF PJA2 ADAM23 SLC46A2 NECTIN3 ATL2 AFAP1L2 NTSR2 URGCP TOP2A NEMP2 FAM161B WDR62 B3GNT4 RBM42 KPNA2 SMPD3 LRRC37A5P LOC391322 PCDHB7 LPAR1 ARFRP1 KLHL32 FUT2 DHX30
CETP SLC38A4 MAP2 CITED1 MRPS21 NMRAL1 ZNF843 LOC100506844 SCNN1G TSHR RTTN CHTF8 RAB13 CPEB1 TMEM39B LAYN PYGO2 VGLL2 IQSEC3 TEC NR4A3 KMT5B PPP3CA-DT AGRP SMIM29
UBE4A ZWINT UNC5B ZNF527 VGLL3 MYO1D ITIH1 BIK IFT122 ARID4A LRWD1 ZNF585B GPATCH11 CBS MRPS18C NCS1 NAA38 DYNC2H1 RASA4 F7 ZNF789 LINC00173 SCN3B REX1BD BCL10
DUSP3 PREPL ABHD6 ERLEC1 PRELID1 ATRNL1 H4C3 DPY19L3 TLE5 DFFB STAC2 MRE11 YWHAH-AS1 MIER1 ZDHHC23 PSMD5 SLC25A23 SPAG5-AS1 ERLN ARL15 DCLK2 FGF18 CCDC15 MLF1 SNX16
PSMC4 KNDC1 FAM131C PPP1R13B MIR4767 SLC9C2 LOC388387 SGSM1 BABAM2 FYB2 PHC1 FBXL18 ZNF112 SAP30BP CFAP300 SYTL2 COPG2 ARL2-SNX15 DZANK1 FAM216A TBX18 NME6 CHCHD5 PHF24 MCTP1
RAB27B RAD51AP2 BCAS3 GPBAR1 PRRT4 YIPF1 ZNF706 DYNLRB2 FLJ30679 RAB3B MARK2P9 CTSC METRNL DBX2 L2HGDH BEX5 PHKG1 CIMIP2B CYB5D1 MTHFSD ZNF225 STARD8 GALNT11 NUDT17 LOC100506085
RERG DDX54 TLCD2 DEGS2 IGF2BP3 PRKAR2B EEF1DP3 KCTD17 DKK4 CCDC178 ATG12 MUC13 CTTNBP2 RECQL4 GYS1 AQP10 IMP4 LOC92249 MBOAT4 CIBAR1-DT NR1H2 B4GALT6 CPXCR1 MKRN2 PDE1B
RAB4B ZSWIM4 ITPRIPL2 YARS2 ANKRD26 CSRNP3 ABCA4 BSND H3C2 SNUPN MYLK PTGER4 HES1 HTRA3 CARD8-AS1 PEX3 ARSJ PGM2L1 CXCL1 CHRNA2 YY1AP1 CISD2 ADAP2 CACNB2 SP110
APOBEC3D SMIM20 PI4K2A TRPS1 PRDM1 SERPING1 MTX1 RGS9 ARHGAP1 ACTG1 LOC401164 POTEF SPDEF PQBP1 CC2D2A RPUSD1 RAB6D NMUR1 NSL1 ZIC2 GUCY1A2 LOC643201 ALG6 TMEM198 DNAJC27-AS1
SCP2 BPNT1 NME5 MNS1 ZNF791 ABCG2 TRAM1L1 SPRED2 LOC100505666 SMYD3 OPRD1 AP1B1 SKA3 LRP12 LYSMD1 PFKM GFPT2 RBPMS2 EFHC2 MIR1470 LHFPL5 EBF3 MBOAT2 UQCRC1 CRISPLD1
MAN1B1 ZNF529 KPTN SLC6A20 DDX51 EFCAB10 EIF2B4 FAM47E-STBD1 VSTM2A PCDHGB2 ZNF571 PLEKHH1 ZKSCAN4 JAZF1-AS1 LOC100287722 ULBP2 TBC1D23 RGS6 ADRA1B AHI1-DT SOD3 NECTIN1 CAMK1D RBM38 LOC100506548
FAM47E EMC4 GLIPR1 PRDM5 RCSD1 ZKSCAN2 SERPINA12 IL34 IFI6 MORN2 VDR C12orf43 BMX LOC145216 RIMS3 SRPRA VWA3A ELOF1 DISP3 WARS1 PLA1A SAMD4A DET1 GBA3 PCDHA7
PARD6B MX2 PTMS TSGA10 SACK1A RMND5B WDR45 PAK1IP1 ATP1B2 LOC728175 HIBADH MROH7-TTC4 GRSF1 CHRDL1 MYOZ1 DTD2 VPS53 HAP1 R3HDM1 SPSB4 TAPBPL ATP2B2 MTMR9LP PCDHB1 CIAPIN1
FLT3 SERTAD4-AS1 SARS2 SFXN1 ARHGAP31 ZNF285 LOC100505715 RPL4 FGFBP2 MIR1181 IMPA1 ZNF709 ARHGAP42 INPP4B AMN1 RLN3 CCDC137 AGPAT4 MRPS31 KCNJ11 FOXRED1 LOC642236 MAGEA8 MYO7B ZC2HC1A
PLCE1 CFAP68 ENDOV ZNF846 PDPR BSN NTHL1 MAGI2 C1orf74 ANXA11 SLC35A3 CARMIL2 TBC1D30 ELP3 ANKRD40 MRPL20 WBP2 PSME3 ARID3B ALKBH4 CMYA5 GKAP1 EPHA1 DCTN5 GSTM4
USP43 ZNF2 ADIPOQ TMEM147 YPEL4 NHP2 LOC283481 MT1G ADAMTSL5 ZNF429 RAB15 KANK2 LOC388553 QPCT OCLN USP28 KDM5D LOC643733 RDM1 CECR3 ZNF585A TSPAN31 ZNF747 PEX13 C9orf78
NRIP3 LOC100130950 NAALAD2 GPS1 CFAP95 R3HDML AMDHD1 ZMYND10 WASHC2A ACCS PPFIA3 TTC29 SEPHS1 PCDHB13 RNF25 ARL6 FEZ1 LINC00494 ARSH TMEM9B PRPF18 GPRC5A S100A3 DACH2 BLVRA
MST1R MRPL58 DNAAF11 IKBKE KRT18 PSMG3 PKD1L3 MYDGF PAK5 ACY3 C5orf15 DMAP1 HMGCLL1 SLC16A4 NPC2 CAMK2N2 PTPRE SVIL CDKN2B-AS1 DMRT2 FAM229B ZNF343 DMGDH HACL1 NR1D1
LOC503519 KCNS1 THYN1 CEP44 SFR1 MCFD2 NUGGC PRAME CKM AP3S1 NDUFV1 PTAFR IKZF2 GRID1 FPGT NGLY1 DNAJC27 RUSC2 SYF2 CABCOCO1 SYNGR1 PCDHB9 ACTRT3 LRRC40 SBSPON
LEFTY1 INTS13 RUFY4 KIF19 ZG16B UTP25 SLC25A15 PPP1R3D ZNF821 LOC144571 FOXM1 LOC375190 PIMREG FRG1 SEMA6A HOTTIP TEX19 NRROS EIF2S1 NIFK NDUFB9 VPS9D1 TIGD3 SVOP LRP4
BATF GNPTAB IRF3 TET1 LINC00265 YRDC PDP2 ERP27 FN3KRP MAPK3 TRAPPC2B LOC100506385 TPGS1 LZIC TTC39A CIDECP1 SEPTIN11 TACC3 AKAP5 CFAP210 SMPD1 NAB2 SLC52A2 NLRP12 BRICD5
JPH1 ZNF813 SH3KBP1 LOC100287482 FLJ33534 IPPK NPB COIL TMEM129 PSMB4 MMP28 ERAL1 SYT2 NKAIN3 LHFPL1 PSD2 LRRC37A3 C1QL4 SEPTIN12 CDK11A HTT-AS ZNF589 ENO4 STXBP2 SNORA10
PRSS35 ARHGAP11B SCPEP1 LINC00421 PPM1J UHRF1 SYP LAMA2 NEMP1 AMIGO2 CARS1 MDGA2 CAMKMT MT1A SGSH ZNF584 CTNNA2 TFIP11 MTIF2 MMP7 LOC442421 FAM184B PARK7 SCARA5 ZNF487
NEURL1 TDP1 LOC400891 XAF1 DHRS4L2 ZNF576 PKHD1L1 MYH7B KCND2 ARMC7 MAP2K5 ASH1L FAM13A CCL15 SRSF12 ZNF81 SSTR3 EVC GBA1 EFNB3 TPTE2P1 BTN3A3 FAM149A FAAP100 KIF6
ATF5 RFX7 NDUFAF3 ZNF250 CLEC2B DSEL LOC728392 SIPA1 ZSWIM2 KIF21B SLC35E4 PLPP4 LRRTM1 ISY1-RAB43 DNALI1 MEP1A ARHGAP24 MMP16 BANF1 BDH1 CCNQ LOC100128338 BAG1 LOC387646 METTL1
CCDC136 TXNRD1 SPPL2A SOWAHB RLBP1 KCNIP4 ZNF271P TAF6L MRM2 POLR2B LOC100294362 SLC23A3 MAP3K10 LOC442497 LOC387895 CACNA1C DKK3 GYPC JUNB UTP4 ABHD11 LIPT1 C1orf54 GLIPR2 USP5
NPAS3 SMIM26 NOD2 SENP1 ARHGAP20 ZNF354A TNNC1 FOXE1 TATDN1 FAM3C TMEM35A SEPTIN3 RCE1 TMEM278 USP20 SNX1 NCOR1 DAW1 RNF217-AS1 ITPA PRR11 SNRNP40 CYB5D2 RSPH3 CREG1
SLC66A1LP TMEM215 GHRL ANKRD63 ZNF25 ADAM28 NAT16 MRPL39 HAND1 CCL14-CCL15 IGHMBP2 KCNK6 COX15 CITED4 ABLIM1 DYNLT3 EEF2 YIF1B PCMTD2 SUPT4H1 SPEN SF3B2 CXCL3 ADAM15 KIRREL1
ROPN1L LRRC57 GLT8D2 DNPEP COX7A2 MFAP4 DENND11 CDHR4 LIPH GLIPR1L1 PTCHD4 ZNF701 CLIC4 PMS1 PDLIM3 VPS35L PORCN LRRC8E SNORD54 AVP FOXL2NB PRICKLE1 DRC7 MXD4 VEGFD
ENTPD8 NDUFS8 LOC100133957 KCNK5 TNFAIP8 CPA6 SLC2A10 TM4SF4 QPCTL CYP2U1 DHX57 COQ9 SMCR5 ZFPL1 LOC100506033 REM2 PRIM2 MFN1 MRPL38 CDC14A XK H2AC8 OASL TMEM183A LOC100130557
ARMH3 LSM1 P2RY6 GFM1 PTGER3 CAPS2 CDHR2 UFSP1 CYB561D2 TUBE1 THAP8 SLC1A1 LAMC3 TSGA10IP TFF1 TAFA2 TMCO2 BEST1 TEDC2 RAB27A ANKRD2 PGGHG GGT1 BBLN UCA1
TTC23L RTN4R DBT FOXN3 EMC3 ERCC6 TAF3 AIF1L PALB2 TOX4 IFT25 ELAPOR2 TECPR1 MPV17L2 BCS1L RHOQ ZNF804A MIRLET7D RPRML SCGN LOC200772 ADGRV1 ANAPC13 LMOD1 MOGS
ACTR10 TFDP1 HECA TMED1 MCIDAS KIF24 SPTBN5 C11orf65 PEMT TAGLN FLJ43390 SERHL2 LOC63930 SKIC3 LOC100507462 DYNLL1 SERTAD4 SLC33A2 SH3PXD2B TACR2 SLCO2A1 GLRA3 WDR76 TMEM150C PRUNE1
HTT PDILT LOC728323 POLR2J3 LLGL1 PATJ RAB19 ARL11 MBD4 CLDN4 H4C1 PPAT NDUFV3 PDGFD SERPINE1 ARL2 GRIN3A STPG1 MIR3684 CEP162 CERCAM ARHGAP40 SNORD61 CALCRL ARMH4
PPIL6 RALYL LOC284648 ZNF391 LINC00114 CLPSL2 QARS SPINDOC PCDHA8 UBE2G2 AUTS2 LOC100131655 MRPS2 ARHGAP19 LRRC17 SMC2 PLPP7 RPAP3 PTPDC1 TBL3 ALDOC ACE VNN3P INTS11 PASK
MIR208A LOC100289361 TOP6BL AP4E1 GPX8 DNAAF8 LOC494558 CCDC97 MICAL2 BEND5 RHNO1 MIF4GD NPRL3 CES1P1 ANKRD26P3 ITGA11 ZNF76 KIF25 FBXW7 GSTM2 PLA2G3 P2RY2 MVK NDNF PHOSPHO1
SYT17 RAD17 NT5C3B CFAP74 TXNDC2 SPATA3 CDC20B PPP4R1L OSR1 ERICH4 USP40 TSPAN15 HAS3 LUZP2 HAGHL SLC4A11 LINC01138 DLL3 PRODH MX1 NPHP4 HCCS OTULINL COX19 SERPINB9P1
